Organism: Danio rerio
Source: Gene Ontology annotations
Aspect: cellular component
Evidence codes: IEA electronic annotation

Genes annotated directly: part of, IEA (10):
ap1b1, ap1g2, ap1s3a, ap2a1, ap3b1a, ap3b2, ap3d1, ap4e1, copb1, copg2

Further genes annotated to more specific terms (31):
cltca, sec31a, sec24d, ap2m1b, sec24c, ap5b1, epn1a, epn3b, ap1m3, slc18a3a, si:dkey-9k7.3, sgip1b, cltb, sec23b, klhl12, slc18a3b, ap5z1, ap1m1, ap5m1, sec23a, ap5s1, ap2m1a, cltcb, eps15l1a, aftpha,
cltcl1, sec24b, pef1, necap2, sgip1a, sec24a

GO term: membrane coat
Any of several different proteinaceous coats that can associate with membranes. Membrane coats include those formed by clathrin plus an adaptor complex, the COPI and COPII complexes, and possibly others. They are found associated with membranes on many vesicles as well as other membrane features such as pits and perhaps tubules.
Identifier: GO:0030117
Parent terms: is a membrane protein complex; part of cytoplasm; part of coated membrane
Child terms with annotated genes: clathrin coat (23); AP-type membrane coat adaptor complex (21); vesicle coat (28)
